Organism: Drosophila melanogaster
Source: FlyBase gene groups

Nuclear factor of activated t-cells transcription factors (NFAT) (1):
- NFAT (NFAT nuclear factor)

Nuclear factor - kappa b (NF-KB) (3):
Rel, dl, Dif

Gene group: Rel homology domain transcription factors (RHD)
Identifier: FBgg0000756
Parent terms: subgroup of Immunoglobulin fold transcription factors (IG-TF)
Child terms with annotated genes: Nuclear factor of activated t-cells transcription factors (NFAT) (1); Nuclear factor - kappa b (NF-KB) (3)
